GO term: regulation of hydrogen peroxide metabolic process
Species: Rattus norvegicus
Database: Gene Ontology annotations
Description: Any process that modulates the frequency, rate or extent of the chemical reactions and pathways involving hydrogen peroxide.
Identifier: GO:0010310
Synonyms: regulation of hydrogen peroxide metabolism
Parent terms: is a regulation of reactive oxygen species metabolic process
Regulates: regulates hydrogen peroxide metabolic process
Child terms with annotated genes: negative regulation of hydrogen peroxide metabolic process (9); regulation of hydrogen peroxide biosynthetic process (12); regulation of hydrogen peroxide catabolic process (4)
Aspect: biological process
Evidence codes: IBA biological aspect of ancestor; IDA direct assay; IEA electronic annotation; ISO sequence orthology

Genes annotated directly (4):
- Insr (insulin receptor): involved in, IDA PMID:17919343
- Noxa1 (NADPH oxidase activator 1): involved in, IBA; ISO
- Prdx2 (peroxiredoxin 2): acts upstream of or within, ISO
- Pink1 (PTEN induced kinase 1): involved in, IEA; ISO

Further genes annotated to more specific terms (17):
Prl Cycs Duoxa1 Mpv17l Stat3 Mt3 Zfp13 Snca Sod2 Fyn Nnt Duoxa2 Ctns Mfn2 Nox4 Hp Hdac6
